Phenotype: increased organ of Corti supporting cell number
Species: Mus musculus
Database: Mouse Genome Informatics, Mammalian Phenotype annotations of single-gene genotypes
Description: increased number of the highly differentiated epithelial cells with distinctive morphological features which surround the hair cells in the organ of Corti
Identifier: MP:0004498
Synonyms: increased number of supporting cells of the organ of Corti; increased supporting cell number of the organ of Corti
Parent terms: is a abnormal organ of Corti supporting cell number

Genes whose perturbation gives this phenotype (1):
- Cdkn1b (cyclin dependent kinase inhibitor 1B): Cdkn1b<tm1Mlf>/Cdkn1b<tm1Mlf> PMID:10079221
